FGFR3 (fibroblast growth factor receptor 3)
Homo sapiens, KEA3, STRING.bind library

Content: physical partners from STRING

Interacting proteins (102):
- ANOS1 (anosmin 1)
- AXL (AXL receptor tyrosine kinase)
- CBL (Cbl proto-oncogene)
- CBLB (Cbl proto-oncogene B)
- CBLC (Cbl proto-oncogene C)
- CD2AP (CD2 associated protein)
- DOK1 (docking protein 1)
- DOK2 (docking protein 2)
- DOK4 (docking protein 4)
- DOK5 (docking protein 5)
- DOK6 (docking protein 6)
- EGFR (epidermal growth factor receptor)
- ENTHD1 (ENTH domain containing 1)
- EPN1 (epsin 1)
- EPN2 (epsin 2)
- EPN3 (epsin 3)
- EPS15 (epidermal growth factor receptor pathway substrate 15)
- EPS15L1 (epidermal growth factor receptor pathway substrate 15 like 1)
- ERBB2 (erb-b2 receptor tyrosine kinase 2)
- ERBB3 (erb-b2 receptor tyrosine kinase 3)
- ERBB4 (erb-b2 receptor tyrosine kinase 4)
- FGF1 (fibroblast growth factor 1)
- FGF10 (fibroblast growth factor 10)
- FGF16 (fibroblast growth factor 16)
- FGF17 (fibroblast growth factor 17)
- FGF18 (fibroblast growth factor 18)
- FGF19 (fibroblast growth factor 19)
- FGF2 (fibroblast growth factor 2)
- FGF20 (fibroblast growth factor 20)
- FGF21 (fibroblast growth factor 21)
- FGF22 (fibroblast growth factor 22)
- FGF23 (fibroblast growth factor 23)
- FGF3 (fibroblast growth factor 3)
- FGF4 (fibroblast growth factor 4)
- FGF5 (fibroblast growth factor 5)
- FGF6 (fibroblast growth factor 6)
- FGF7 (fibroblast growth factor 7)
- FGF8 (fibroblast growth factor 8)
- FGF9 (fibroblast growth factor 9)
- FGFR2 (fibroblast growth factor receptor 2)
- FGFR4 (fibroblast growth factor receptor 4)
- FLRT2 (fibronectin leucine rich transmembrane protein 2)
- FLRT3 (fibronectin leucine rich transmembrane protein 3)
- FRK (fyn related Src family tyrosine kinase)
- FRS2 (fibroblast growth factor receptor substrate 2)
- FRS3 (fibroblast growth factor receptor substrate 3)
- FYN (FYN proto-oncogene, Src family tyrosine kinase)
- GAB1 (GRB2 associated binding protein 1)
- GRAP (GRB2 related adaptor protein)
- GRAP2 (GRB2 related adaptor protein 2)
- GRAPL (GRB2 related adaptor protein like)
- GRB2 (growth factor receptor bound protein 2)
- KL (klotho)
- KLB (klotho beta)
- L1CAM (L1 cell adhesion molecule)
- LCT (lactase)
- LCTL (lactase like)
- LRRK1 (leucine rich repeat kinase 1)
- LRRK2 (leucine rich repeat kinase 2)
- MAP3K7 (mitogen-activated protein kinase kinase kinase 7)
- MAPK1 (mitogen-activated protein kinase 1)
- MAPK11 (mitogen-activated protein kinase 11)
- MAPK3 (mitogen-activated protein kinase 3)
- NCK1 (NCK adaptor protein 1)
- NCK2 (NCK adaptor protein 2)
- NRP1 (neuropilin 1)
- PDGFA (platelet derived growth factor subunit A)
- PDGFB (platelet derived growth factor subunit B)
- PIK3CA (phosphatidylinositol-4,5-bisphosphate 3-kinase catalytic subunit alpha)
- PIK3R1 (phosphoinositide-3-kinase regulatory subunit 1)
- PLCG1 (phospholipase C gamma 1)
- PLCG2 (phospholipase C gamma 2)
- PTK2 (protein tyrosine kinase 2)
- PTK2B (protein tyrosine kinase 2 beta)
- PTPN11 (protein tyrosine phosphatase non-receptor type 11)
- PTPRQ (protein tyrosine phosphatase receptor type Q)
- RPS27A (ribosomal protein S27a)
- RPS6KA3 (ribosomal protein S6 kinase A3)
- SDC1 (syndecan 1)
- SDC2 (syndecan 2)
- SDC3 (syndecan 3)
- SH3GL1 (SH3 domain containing GRB2 like 1, endophilin A2)
- SH3GL2 (SH3 domain containing GRB2 like 2, endophilin A1)
- SH3GL3 (SH3 domain containing GRB2 like 3, endophilin A3)
- SH3GLB1 (SH3 domain containing GRB2 like, endophilin B1)
- SH3GLB2 (SH3 domain containing GRB2 like, endophilin B2)
- SH3KBP1 (SH3 domain containing kinase binding protein 1)
- SHC1 (SHC adaptor protein 1)
- SHC2 (SHC adaptor protein 2)
- SHC3 (SHC adaptor protein 3)
- SHC4 (SHC adaptor protein 4)
- SOS1 (SOS Ras/Rac guanine nucleotide exchange factor 1)
- SOS2 (SOS Ras/Rho guanine nucleotide exchange factor 2)
- SPRY2 (sprouty RTK signaling antagonist 2)
- SRC (SRC proto-oncogene, non-receptor tyrosine kinase)
- STAT1 (signal transducer and activator of transcription 1)
- UBB (ubiquitin B)
- UBBP4 (ubiquitin B pseudogene 4)
- UBC (ubiquitin C)
- VEGFA (vascular endothelial growth factor A)
- VEGFC (vascular endothelial growth factor C)
- YES1 (YES proto-oncogene 1, Src family tyrosine kinase)
